# Brain_Beier07_320genes

Organism: Homo sapiens
Source: GeneSigDB
Tissue: Brain
Study organism: Human
Platform: affy_U133Plus2
Source paper: PMID 17483311, SuppTable21

Supplementary Table 2. GC-RMA t-test p0-05 2fold

Genes (233):
ABCA1, AC005726.6, AC010536.1, AC040980.1, AC092661.2, ADAMTS6, ADCY1, ADK, AKAP7, AMIGO1, AP006222.2, ARHGAP21, ATG2B, ATP6V1G1, AZIN2, B4GALNT3, BASP1, BCL2L1, BCL2L2, BEX1, BMP2, BTN2A2, C18orf54, C1QTNF3, CA2,
CACNA1A, CACUL1, CASZ1, CBX3, CCND1, CCSER2, CD74, CFLAR, CHPF, CHRNA1, COBLL1, COL9A3, COMMD1, COQ8A, CPXM1, CR392039.1, CREBZF, CSTF3, CUEDC1, CYP2E1, DDAH2, DHCR7, DNHD1, DUSP3, EBP,
ECD, EEF2K, EIF4E3, ENKUR, EPHA4, ERBB2, EXOC4, EXOC6B, FAM13A, FAM167A, FBXO6, FCGR2C, FDFT1, FGFR3, FKBP9P1, FTH1, FUCA1, FZD6, GABBR1, GALNT16, GANC, GIMAP1, GIMAP2, GLTP, GNG12,
GPN2, GPNMB, H19, H2AJ, HAPLN3, HAUS1, HBEGF, HIF1AN, HLA-DMA, HLA-DMB, HLA-DPA1, HLA-DQA1, HLA-DQA2, HLA-DQB1, HLA-DRA, HLA-DRB1, HNMT, HNRNPU, HS3ST3B1, HSD17B14, HSD17B8, IFIT5, IGF2, IGFBP3, INPP1,
KHK, KIAA0040, KIAA0930, KICS2, KIF21A, KLF7, LACTB, LAMP5, LAPTM4B, LAPTM5, LINC02525, LNX1, LPIN1, LRCH2, LRCH3, LYRM1, MALAT1, MAPRE3, MARCHF2, MATN2, ME2, MESP1, MFAP4, MGLL, MID1,
MORN4, MTRF1L, MYO5C, NAIP, NAV1, NDST1, NEDD4L, NELL2, NFKBIZ, NPNT, NRARP, NRG2, NRGN, NRIP3, NXPE3, OBSL1, OXR1, PALS2, PASK, PAXBP1, PEX11G, PEX13, PGGHG, PHC1, PIGZ,
PIK3C2A, PKIB, PLEKHO2, PLPP7, PLTP, PON2, PPP1R17, PROM1, PTPN1, PTRH1, RABEP1, RALGAPA2, RDH10, RDH13, RIOX2, RLBP1, RNF112, RNF19A, RP11-65D13.1, RP11-974F13.6, RTTN, SALL3, SAYSD1, SCAF4, SEMA4F,
SERPINF1, SERPING1, SIAH1, SIX1, SLC11A2, SLC26A7, SLC37A4, SLC4A4, SLC4A7, SLCO4A1, SLITRK1, SMIM29, SNTB1, SNX21, SOCS6, SOS2, SPA17, STOML1, STS, SUPT3H, SV2C, SVIL-AS1, SYNE3, SYNJ2, SYS1,
TAF8, TAGLN, TAMALIN, TCEAL7, TEAD4, TIMP2, TLE1, TLE3, TRNP1, UBE2Q1, USP36, VAMP4, WWC1, YWHAB, ZBTB10, ZC2HC1A, ZFHX4, ZFYVE16, ZGPAT, ZNF117, ZNF224, ZNF232, ZNF320, ZNF516, ZNF532,
ZNF616, ZNF665, ZNF703, ZNF717, ZNF738, ZNF765, ZNF83, ZYX
